Organism: Sus scrofa
Source: Gene Ontology annotations
Aspect: biological process
Evidence codes: IBA biological aspect of ancestor; IEA electronic annotation; ISS sequence or structural similarity

Genes annotated directly (2):
- TYROBP (transmembrane immune signaling adaptor TYROBP): involved in, ISS; IEA
- MET (MET proto-oncogene, receptor tyrosine kinase): involved in, IEA; ISS

Genes annotated directly: involved in, IBA (11):
SEMA3A, SEMA3B, SEMA3D, SEMA3G, SEMA4B, SEMA4G, SEMA5A, SEMA5B, SEMA6A, SEMA6B, SEMA7A

Genes annotated directly: involved in, IEA; IBA (9):
- PLXNA1 (plexin A1)
- PLXNA2 (plexin A2)
- PLXNA3 (plexin A3)
- PLXNA4 (plexin A4)
- PLXNB1 (plexin B1)
- PLXNB2 (plexin B2)
- PLXNB3 (plexin B3)
- PLXNC1 (plexin C1)
- PLXND1 (plexin D1)

Genes annotated directly: involved in, IEA (11):
TREM2, NRP2, ECE1, ERBB2, FARP2, KDR, EDNRA, EDN1, SH3BP1, NRP1, RHOA

Genes annotated directly: involved in, IBA; IEA (6):
SEMA3C SEMA3E SEMA3F SEMA4A SEMA4C SEMA4D

GO term: semaphorin-plexin signaling pathway
The series of molecular signals generated as a consequence of a semaphorin receptor (composed of a plexin and a neurophilin) binding to a semaphorin ligand.
Identifier: GO:0071526
Synonyms: semaphorin-plexin signalling pathway
Parent terms: is a cell surface receptor signaling pathway
